TGFBR3 regulates TGF-beta signaling
Rattus norvegicus, Reactome, Enrichment Map gene sets

Identifier: R-RNO-9839389.1
Note: members projected from human orthologs

Genes (8):
- Arrb1 (arrestin, beta 1)
- Arrb2 (arrestin, beta 2)
- Gipc1 (GIPC PDZ domain containing family, member 1)
- Tgfb1 (transforming growth factor, beta 1)
- Tgfb2 (transforming growth factor, beta 2)
- Tgfbr1 (transforming growth factor, beta receptor 1)
- Tgfbr2 (transforming growth factor, beta receptor 2)
- Tgfbr3 (transforming growth factor beta receptor 3)
